GO term: FNIP-folliculin RagC/D GAP
Species: Rattus norvegicus
Database: Gene Ontology annotations
Description: A heterodimeric complex that functions as a GTPase-Activating Protein (GAP) Complex for members of the Rag family of GTPases. In the budding yeast, this complex contains Lst4 and Lst7, while the orthologous mammalian complex contains follicular (FLCN) and either follicular interacting protein 1 (FNIP1) or FNIP2.
Identifier: GO:1990877
Synonyms: BFC complex; FLCN-FNIP1 complex; FLCN-FNIP2 complex; FNIP-Folliculin RagC/D GAP complex; Lst4-Lst7 complex
Parent terms: is a GTPase activator complex
Aspect: cellular component
Evidence codes: IBA biological aspect of ancestor; IEA electronic annotation; ISO sequence orthology; ISS sequence or structural similarity

Genes annotated directly (4):
- Flcn (folliculin): part of, ISS; IBA; IEA; ISO
- Lamtor3 (late endosomal/lysosomal adaptor, MAPK and MTOR activator 3): part of, IEA; ISO
- Lamtor4 (late endosomal/lysosomal adaptor, MAPK and MTOR activator 4): part of, IEA; ISO
- Fnip1 (folliculin interacting protein 1): part of, IEA; ISO

Genes annotated directly: part of, ISO (8):
Fnip2 Lamtor1 Lamtor1l1 Lamtor2 Lamtor5 Rraga Rragc Slc38a9
